Disease: myopathy, lactic acidosis, and sideroblastic anemia 1
Species: Homo sapiens
Database: Rat Genome Database disease ontology annotations
Description: A myopathy, lactic acidosis, and sideroblastic anemia that has material basis in homozygous or compound heterozygous mutation in PUS1 on 12q24.
Identifier: DOID:0111185
Synonyms: MLASA1; PUS1-RELATED CONDITION
Parent terms: is a myopathy, lactic acidosis, and sideroblastic anemia
Evidence codes: IAGP association of genotype and phenotype; ISS sequence or structural similarity

Genes annotated directly (1):
- PUS1 (pseudouridine synthase 1): IAGP from ClinVar; IAGP from OMIM; IAGP from ClinVar PMID:17056637; 6 more
